Organism: Homo sapiens
Source: GenCC gene-disease validity submissions

Genes (1):
- CLDN11 (claudin 11): strong (autosomal dominant, Labcorp Genetics (formerly Invitae)) PMID:33313762; moderate (autosomal dominant, ClinGen) PMID:10612400 PMID:10797530

Disease: leukodystrophy, hypomyelinating, 22
Identifier: MONDO:0025701
